Organism: Homo sapiens
Source: Harmonizome dataset HMDB Metabolites of Enzymes
Set type: metabolite
Association: protein-metabolite associations by manual literature curation
Measurement: association by literature curation

Genes (34):
APOA1 APOA4 APOA5 APOB APOC3 APOE CD36 CEL CES1 CETP CPT1A CPT1B CPT2 DGAT1 DGAT2 LIPA LIPC LIPE LIPF LIPG LPL MGLL MOGAT1 MOGAT2 MOGAT3
MTTP P4HB PLB1 PNLIP PNLIPRP1 PNLIPRP2 PNPLA3 PNPLA4 SLC27A1

Gene list: TG(14:1(9Z)/20:5(5Z,8Z,11Z,14Z,17Z)/18:4(6Z,9Z,12Z,15Z))
Link: http://www.hmdb.ca/metabolites/HMDB48339
